ZNF583 (zinc finger protein 583)
Homo sapiens, ChIP-Atlas target genes

Method: ChIP-seq peaks within 1 kb of the transcription start site, averaged over public experiments; at most 1,000 genes are listed

Genes ranked by mean peak score (654):
ZNF595, OPLAH, UBE3C, NPAS4, NDUFAB1, NAGLU, ZSCAN31, ATP5F1E, TSLIG1, RBBP4, LZTR1, SUMO3, ZAP70, TBX6, HTR5A, STRIP1, ERAP1, CASS4, CLPX, TCERG1, FEM1A, MTRNR2L2, GTF2H4, DHX40, NAB1,
SEC24C, MYCL, MRPL40, HIRA, SEC14L1, UFD1, CDC45, WSB1, UTP11, HM13, PANK4, RIN3, PPFIA4, GAGE2C, GAGE2B, GAGE2A, POLR2J3, PLEKHF2, VPS29, RAD9B, GSPT1, CCDC124, PPIL2, MED15, RALGDS,
TCEA2, GP1BB, NUP214, IFRD2, IQSEC3, HNRNPH1, ALG6, XKR7, SUMO2, LEPROTL1, DYNC2I2, UBE2L3, KDM7A, TOP3B, VDAC2, STK40, CALCOCO1, SNAP29, PI4KA, UBE2E3, C1orf159, VARS1, ZBTB14, TSC2, NTHL1,
RTL10, GNB1L, DGCR8, CXXC1, NOS3, ABCA3, FBXL19, ADGRB3, CLPB, ATL3, IMPACT, CDK5RAP2, SFT2D2, OR8G2P, HSPA9, OGDHL, NAPEPLD, LSM10, TMED1, MIER1, AP2A2, TCAIM, AURKAIP1, KLHL12, DNAJC11,
ADK, SPG11, TSNAXIP1, SLK, RANBP10, CABIN1, PRPSAP1, CRKL, TNXB, P4HB, TYW2, F2RL3, WASHC2C, CAPN15, WDR74, HEMK2, UNK, PRAME, BEST1, ATP5MC2, MAPK1, NTPCR, SEH1L, EIF2D, CCDC137,
PTP4A3, NDUFS7, USP31, UCKL1, CPLX2, TARBP2, GAA, FLYWCH1, THAP7, DYNLT4, BTBD19, LEMD2, DPY19L4, SLC33A1, CASC3, DAZAP1, RBBP5, TPGS1, HPN, RNF130, RNF220, OLA1, PUM1, RABGAP1L, MKRN2,
RIMBP3C, RIMBP3B, SLC36A1, SMDT1, DOLPP1, TMEM191B, SRSF6, TTC39A, TCF25, KIF2A, TRMT2A, TM2D2, RANBP1, ADAM9, EZR, C1orf174, SLC25A6, ZNF74, MRPL21, IGHMBP2, TOR1AIP1, XYLB, DGCR2, DDX23, ZNF444,
TRMO, FADS2, FADS1, ACBD5, PDE4A, NADK2, C1orf53, ST3GAL2, HERC1, URGCP, UBE2D4, FBXW11, ZNF428, KHSRP, HIC2, AFF4, GCFC2, BROX, AIDA, SLC7A5, VARS2, TOR1A, BAG6, RFXANK, POMK,
FAM168B, EIF3B, DNAJB4, BORCS8, TARS3, C1orf74, TSEN15, NADK, ZFYVE19, GFER, DNAJC17, USP17L5, USP17L30, USP17L29, USP17L28, USP17L27, USP17L26, USP17L25, USP17L24, MR1, AGO3, MPND, LRRFIP2, HIKESHI, HPCA,
PPP5D1P, CALM3, SYCE2, SNRPE, ASF1B, TRUB2, SDF4, GNB2, COQ4, B3GALT6, MARCHF2, ACP5, RAD23A, LOC389831, LENG8, BARHL1, LRRC61, CCRL2, MTF2, YPEL1, CELSR3, SNX12, CHMP4B, IBA57, UBAP2L,
CCDC88A, LTAP1, ZNF239, PECAM1, KLC1, ARID4A, ZFYVE27, TOR2A, TRIM44, TARDBP, SCG3, ITGB3BP, EFCAB7, USP28, UBE2E2, ZFP1, DIP2A, BANP, TCIRG1, SACK1A, LUC7L, PCBP1, LSM14A, CYB5R4, C22orf39,
ZFR, NDUFV3, UCP2, GYPE, ALKBH3, PIGZ, NUDT3, DYNLT2, RMC1, PXT1, KCTD20, HES4, ERMARD, HMBS, GLUL, TTC33, OR52A1, AP3B2, TELO2, SLC25A13, NELFA, PHF19, CCAR2, AHCYL2, CTCFL,
CFAP206, GDAP1, TARBP1, ACTR3C, ZCCHC7, PARK7, MTHFS, MRTO4, EMC1, ACBD3, TMEM242, SIKE1, TXLNA, TMCC2, ITGA2B, ZNF292, BAG2, RPL39L, PHB1, NR0B2, DSTYK, ADNP, SYNJ1, MRPL53, ANKS6,
ZSCAN22, H4C9, WDR24, STX4, UMPS, UBE3B, FGGY, DFFA, VPS33A, SKIC2, NELFE, FBXL5, CDC73, PRR7, PA2G4, EBAG9, TMEM222, NSD2, E2F6, ZNF253, STIP1, SDF2L1, TRPM7, TOMM20, SLC25A45,
RRP1B, HSF2BP, ADARB1, TRPC4AP, DLGAP4, CSTF3, ZNF84, ZNF628, ZBTB45, WTAP, SOD2, PAK4, CLSPN, UPF1, TPBGL, SEPTIN5, KMT5B, RIMOC1, BCL7B, ADPRS, HPS5, GTF2H1, UBE2V2, SLC39A13, MACROH2A1,
GTF3C3, FKBP9, CLCN7, SLC27A4, NUF2, USP42, SIRT5, FCHSD2, TUBGCP3, SEC13, RALGPS2, NUDCD3, MUL1, CCDC90B, ZNF786, UBE2Q2, RFFL, NUDT18, LAMP1, HERPUD1, DNAJB2, AVPI1, ATP13A1, TBC1D17, NBPF1,
GTF2IRD1, AKT1S1, PPP5C, MVK, LUC7L2, CRCP, ZNF484, SIRT4, RBM28, MAP3K4, HEXA, UBE2T, SYF2, STK25, POMZP3, MEMO1, RBM7, GORASP2, C11orf71, ATP6V1G1, AGPS, ACAT1, TP53BP2, RPL31, NUDT4B,
NOTCH2NLA, MLH1, MAZ, EPM2AIP1, CIZ1, ATP9B, UBE2S, TMEM9, STX16, RBL1, P2RX6, NUP107, KEAP1, EXOSC3, ECI1, C6orf136, ZBTB17, SLMAP, REPIN1, PARL, LANCL2, DDX59, ACSL3, ZBTB35, PTBP3,
PKP3, MCUR1, HEXD, DNAJA3, BMS1, S100A13, RNASEH2C, PDE12, MRPL20, IFTAP, EIF2S2, CHTOP, TIMM22, MTHFD2, DDX39B, XPC, SNF8, SCAMP4, RCCD1, LSM3, FUCA2, ENO1, ANKRD36C, ADGRG3, ADAT3,
VPS45, SRRM2, SEPSECS, NBN, NAGK, TMEM185B, PRMT2, GYPB, FERMT3, ELAPOR2, CHGB, SMIM13, MCOLN1, GET4, CTDP1, CBLL1, ATP5MF-PTCD1, ATP5MF, ZSCAN25, ZNF529, ZCCHC10, TSR3, RNF141, PRMT3, GNPTG,
CPPED1, XXYLT1, STEAP1, SMIM30, SF3A3, SAYSD1, RBM14-RBM4, RBM14, R3HCC1, QKI, NUPR1, INO80, IFT70A, TRIM59, SMN2, SMN1, SET, RNF32, PXMP4, PCBD2, CHMP7, ZNF280A, TTI1, SIAH1, RPRD1B,
PEX3, NCDN, MEAF6, LARS1, KIAA0319L, ADAT2, RPL15, PROSER2, PMVK, NKIRAS1, MAP3K5, IMMP2L, DNM1, WNT2B, USP9X, SERPINB9, POFUT4, CCNA2, CCDC71L, POLR1B, MTR, INPP5D, ZGPAT, UBXN2A, TM2D3,
THOC3, TCAF2, PSMD5, NYAP1, LYL1, ARFRP1, ANAPC10, ABCE1, ZNF614, ZNF274, TTC3, PTPN23, PIGP, IPO13, DUT, CUL7, STOM, CDK5RAP3, ADORA2B, SRSF4, SLC25A46, RAB11FIP3, CLTB, CACYBP, ZNF721,
ZNF586, ZNF35, PIGG, NEU1, HAUS5, TMTC3, STAM2, SAE1, LAMTOR1, CPQ, CEP290, ZER1, SPR, PLK3, LSM5, LAMTOR5, FAAP20, SETD4, INO80C, DPP8, ZNF268, UQCC1, FIS1, DYNC1I2, NUTM1,
NOP10, MRPL16, GNE, DNAH14, CUL5, BBLN, ARFGEF2, SRSF10, SLC35B4, RIF1, KATNA1, GNB4, UBE2H, RPS20, CZIB, TMEM267, PDSS2, HSD17B14, ATP2B1, TRIM39, RAB5A, PDCD6IP, KLHL8, EFHB, ZNF26,
WASHC4, SRSF2, NUP210, MFSD11, LRP2BP, DHPS, ANKRD37, POLE4, CNOT1, CD320, UBE2D3, CISD2, WDR43, MAPKAPK5, KRR1, THUMPD3, DAP, TENT4A, PEMT, ZBTB40, SFXN1, ATP6V0D1, S100A2, DPH7, RGL2,
MARCHF8, CTBP1, CRBN, UQCRFS1
